Dehalococcoides mccartyi CBDB1: curated Gene Ontology annotations
Source: UniProt-GOA
Evidence codes: EXP inferred from experiment; IDA direct assay; ISS sequence or structural similarity

tRNA acetylation (biological process, GO:0051391)
- cbdbA595 (tRNA uridine(34) acetyltransferase): involved in, IDA PMID:27455459

tRNA wobble uridine modification (biological process, GO:0002098)
- cbdbA595: involved in, IDA PMID:27455459

S-adenosyl-L-methionine binding (molecular function, GO:1904047)
- cbdbA595: enables, IDA PMID:27455459

citrate synthase activity (molecular function, GO:0036440)
- cbdbA1708 (Citrate (Re)-synthase): enables, EXP PMID:21784924

cobyrinic acid a,c-diamide synthase activity (molecular function, GO:0042242)
- cbiA (Cobyrinate a,c-diamide synthase): enables, ISS

iron-sulfur cluster binding (molecular function, GO:0051536)
- cbdbA595: enables, IDA PMID:27455459

tRNA uridine(34) acetyltransferase activity (molecular function, GO:0106261)
- cbdbA595: enables, EXP PMID:27455459; enables, ISS
